mitochondrial transcription
Canis lupus familiaris, Gene Ontology annotations

The synthesis of RNA from a mitochondrial DNA template, usually by a specific mitochondrial RNA polymerase.

Identifier: GO:0006390
Synonyms: transcription from mitochondrial promoter
Parent terms: is a mitochondrial RNA metabolic process; is a DNA-templated transcription; part of mitochondrial gene expression
Child terms with annotated genes: transcription initiation at mitochondrial promoter (4); transcription elongation by mitochondrial RNA polymerase (1); termination of mitochondrial transcription (2)
Aspect: biological process
Evidence codes: IBA biological aspect of ancestor; IEA electronic annotation

Genes annotated directly (1):
- POLRMT (RNA polymerase mitochondrial): involved in, IBA; IEA

Genes annotated directly: involved in, IEA (7):
FOXO3 MRPL12 MTERF3 SLC25A33 TEFM TFAM TWNK

Further genes annotated to more specific terms (4):
MTERF1, MTERF2, TFB1M, TFB2M
